PCI-6A
Homo sapiens, Harmonizome dataset COSMIC Cell Line Gene CNV Profiles

cell line derived from -666 (Catalogue of Somatic Mutations In Cancer)

Set type: cell line
Association: gene-cell line associations by copy number variation of gene across cell lines
Measurement: copy number variation by microarray

Low copy number (4):
SLC36A1, FAT2, RFX3, ALG1L2
